Set: Prolyl 4-hydroxylase, alpha subunit
Species: Homo sapiens
Database: Harmonizome dataset InterPro Predicted Protein Domain Annotations
Link: https://www.ebi.ac.uk/interpro/entry/IPR006620
Set type: protein domain
Association: protein-protein domain associations by sequence similarity to domain signatures
Measurement: association by computational motif search

Genes (16):
- EGLN2 (egl-9 family hypoxia inducible factor 2)
- OGFOD2 (2-oxoglutarate and iron dependent oxygenase domain containing 2)
- PLOD2 (procollagen-lysine,2-oxoglutarate 5-dioxygenase 2)
- P3H3 (prolyl 3-hydroxylase 3)
- P4HTM (prolyl 4-hydroxylase, transmembrane)
- EGLN1 (egl-9 family hypoxia inducible factor 1)
- OGFOD1 (2-oxoglutarate and iron dependent oxygenase domain containing 1)
- P4HA2 (prolyl 4-hydroxylase subunit alpha 2)
- P3H1 (prolyl 3-hydroxylase 1)
- EGLN3 (egl-9 family hypoxia inducible factor 3)
- PLOD1 (procollagen-lysine,2-oxoglutarate 5-dioxygenase 1)
- PLOD3 (procollagen-lysine,2-oxoglutarate 5-dioxygenase 3)
- OGFOD3 (2-oxoglutarate and iron dependent oxygenase domain containing 3)
- P4HA3 (prolyl 4-hydroxylase subunit alpha 3)
- P4HA1 (prolyl 4-hydroxylase subunit alpha 1)
- P3H2 (prolyl 3-hydroxylase 2)
